Organism: Mus musculus
Source: TransmiR v3, ChIP-seq

Level 1: binding at a predicted promoter (51):
- mmu-mir-125b-1
- mmu-let-7a-2
- mmu-mir-1970c
- mmu-mir-30c-1
- mmu-mir-3073a
- mmu-mir-101c
- mmu-mir-707
- mmu-mir-3074-1
- mmu-mir-26a-1
- mmu-mir-702
- mmu-mir-1962
- mmu-mir-7004
- mmu-mir-29b-2
- mmu-mir-6977
- mmu-mir-7088
- mmu-mir-7065
- mmu-mir-1941
- mmu-mir-1958
- mmu-mir-5124a
- mmu-mir-6362
- mmu-mir-1968
- mmu-mir-290b
- mmu-mir-8105
- mmu-mir-338
- mmu-mir-8091
- mmu-mir-1191a
- mmu-mir-6367
- mmu-mir-292b
- mmu-mir-12188
- mmu-mir-12182
- mmu-mir-5136
- mmu-mir-7018
- mmu-mir-6236
- mmu-mir-5103
- mmu-mir-1948
- mmu-mir-29c
- mmu-mir-760
- mmu-mir-9768
- mmu-mir-12180
- mmu-mir-12185
- mmu-mir-12192
- mmu-mir-30e
- mmu-mir-139
- mmu-mir-6415
- mmu-mir-100
- mmu-mir-6392
- mmu-mir-7054
- mmu-mir-7031
- mmu-mir-6956
- mmu-mir-5135
- mmu-mir-365-2

Level 2: binding at a promoter supported by high-throughput data (46):
mmu-mir-6541, mmu-mir-802, mmu-mir-6986, mmu-mir-3057, mmu-mir-7053, mmu-mir-5107, mmu-mir-7024, mmu-mir-1930, mmu-mir-6937, mmu-let-7a-1, mmu-mir-7030, mmu-mir-207, mmu-mir-210, mmu-mir-6951, mmu-mir-719, mmu-mir-7042, mmu-mir-6967-2, mmu-mir-146a, mmu-mir-8098, mmu-mir-34c, mmu-mir-3474, mmu-mir-6946, mmu-let-7d, mmu-mir-6967-1, mmu-mir-345,
mmu-mir-6997, mmu-mir-7682, mmu-mir-7678, mmu-mir-692-1, mmu-mir-7048, mmu-mir-339, mmu-mir-21a, mmu-mir-677, mmu-mir-3061, mmu-mir-3572, mmu-mir-6930, mmu-mir-6972, mmu-mir-693, mmu-mir-34b, mmu-mir-664, mmu-mir-7651, mmu-mir-1843b, mmu-mir-1982, mmu-mir-7021, mmu-mir-5710, mmu-let-7f-1

Transcription factor: Hsf1 (heat shock factor 1)
